Abnormal Heart And Great Artery Attachment MP:0010426
Mus musculus, Enrichr library MGI Mammalian Phenotype Level 4 2024

Set type: genes associated with a phenotype
Resource: http://www.informatics.jax.org/

Genes (11):
- Ackr3 (atypical chemokine receptor 3)
- Cfc1 (cryptic, EGF-CFC family member 1)
- Cited2 (Cbp/p300-interacting transactivator, with Glu/Asp-rich carboxy-terminal domain, 2)
- Ece1 (endothelin converting enzyme 1)
- Hspg2 (perlecan (heparan sulfate proteoglycan 2))
- Lefty2 (left-right determination factor 2)
- Megf8 (multiple EGF-like-domains 8)
- Mgrn1 (mahogunin, ring finger 1)
- Nprl3 (nitrogen permease regulator-like 3)
- Pdpn (podoplanin)
- Pitx2 (paired-like homeodomain transcription factor 2)
